Disease: Lymphangiectasis, Intestinal
Species: Homo sapiens
Database: DisGeNET, all sources
UMLS: C0024215
Class: Disease or Syndrome

Score 0.1 to 0.3 (2):
- FAT4 (FAT atypical cadherin 4)
- CCBE1 (collagen and calcium binding EGF domains 1)

Score below 0.1, mostly text-mined (4):
CD55, FLT4, VEGFC, CALCRL
